Organism: Xenopus tropicalis
Source: Gene Ontology annotations
Aspect: molecular function
Evidence codes: IBA biological aspect of ancestor; IEA electronic annotation

Genes annotated directly: enables, IEA (100):
acr.4, anos1, c2, cela3a.2, cfb, cfi, corin, ctrb2, ctrb2.2, dpp4, fap, gzmh, hgf, hpn, immp1l, immp2l, klkb1, LOC100487533, LOC100491119, LOC100494613, LOC100494977, LOC100495222, LOC100495333, LOC100495541, LOC100498609,
LOC101731233, LOC101732036, LOC101732176, LOC101733035, LOC101733125, LOC101734670, LOC101734975, LOC105948396, LOC108648789, LOC108648818, LOC116407645, LOC116407646, LOC116407647, LOC116407648, LOC116407662, LOC116407686, LOC116407687, LOC116407688, LOC116407774, LOC116408578, LOC116408579, LOC116408580, LOC116408747, LOC116408748, LOC116408790,
LOC116410840, LOC496633, LOC548809, LOC595077, lonp1, lonp2, mst1, ovch1, ovch2, ovch2l, plg, prep, prepl, prss23, prss27, prss27.3 (prov), prss29, prss35, prss36, prss53, prss56, prss8, prss8l.5 loc108703873, rhbdd1, rhbdd2,
rhbdf1, sec11a, sec11c, st14, tmprss11f, tmprss12, tmprss13, tmprss15, tmprss2, tmprss2.12, tmprss2.13, tmprss2.14, tmprss2.15, tmprss2.2, tmprss2.5, tmprss2.6, tmprss2.7, tmprss3, tmprss4, tmprss6, tmprss9, tpp1, tpp2, tpsg1, XB987369

Genes annotated directly: enables, IEA; IBA (97):
acr.2, apeh, c1r, c1rl, c1s, cela1, cela1.2, cela1.4, cela1.5, cela1.6, cela2a, cela3a, cfd, clpp, ctrb1, ctrb1.2, ctrc, ctrl, ctsg, f10, f12, f2, f7, f9, furin,
gzma, gzmak, hgfac, htra1, htra2, htra3, htra4, klk15, LOC100485189, LOC100485347, LOC100487305, LOC100487784, LOC100490788, LOC100490933, LOC100497024, LOC100497408, LOC100497505, LOC100498083, LOC100498532, LOC101730792, LOC101730924, LOC101730988, LOC101732100, LOC101732810, LOC101733280,
LOC101734343, LOC105945797, LOC108647852, LOC116406450, LOC116408581, LOC116408674, LOC116411577, LOC116411715, LOC116412071, LOC116412104, LOC116412105, LOC116412106, LOC496623, masp1, masp2, mbtps1, parl, pcsk1, pcsk2, pcsk4, pcsk5, pcsk6, pcsk7, pcsk9, plat,
proc, proc.2, proz, prss1, prss1.2, prss12, prss2, prss3, prss57l, prtn3, rhbdl1, rhbdl2, rhbdl3, tmprss2.11, tpsab1, tpsb2, try10, tysnd1, XB5723326, XB5758585, XB5892359, XB5962685

Genes annotated directly: enables, IBA (10):
tp63 LOC116412122 LOC100494627 csmd1 csmd3 cbl csmd2 prtn3l.2 klk1 ela3b

Shown not to apply (1):
- rhbdf2 (rhomboid 5 homolog 2): enables, IBA

GO term: serine-type endopeptidase activity
Catalysis of the hydrolysis of internal, alpha-peptide bonds in a polypeptide chain by a catalytic mechanism that involves a catalytic triad consisting of a serine nucleophile that is activated by a proton relay involving an acidic residue (e.g. aspartate or glutamate) and a basic residue (usually histidine).
Identifier: GO:0004252
Parent terms: is a endopeptidase activity; is a serine-type peptidase activity
